Gene set: 19336457-Table2
Species: Homo sapiens
Database: Harmonizome dataset GeneSigDB Published Gene Signatures
Study: PMID:19336457
Link: http://genesigdb.org/genesigdb/signaturedetail.jsp?signatureId=19336457-Table2
Set type: PubMedID
Association: gene-PubMedID associations by PubMedID of publication reporting gene signature
Measurement: association by data aggregation

Genes (129):
- ROCK2 (Rho associated coiled-coil containing protein kinase 2)
- DRG2 (developmentally regulated GTP binding protein 2)
- RELA (RELA proto-oncogene, NF-kB subunit)
- CNR2 (cannabinoid receptor 2)
- ARHGAP35 (Rho GTPase activating protein 35)
- SLC3A2 (solute carrier family 3 member 2)
- LTBP3 (latent transforming growth factor beta binding protein 3)
- CDK5 (cyclin dependent kinase 5)
- STAG1 (STAG1 cohesin complex component)
- TLN1 (talin 1)
- CFLAR (CASP8 and FADD like apoptosis regulator)
- AATF (apoptosis antagonizing transcription factor)
- TRIP10 (thyroid hormone receptor interactor 10)
- CRK (CRK proto-oncogene, adaptor protein)
- ADAM10 (ADAM metallopeptidase domain 10)
- PPP2R1B (protein phosphatase 2 scaffold subunit Abeta)
- STK11 (serine/threonine kinase 11)
- REL (REL proto-oncogene, NF-kB subunit)
- MAPK13 (mitogen-activated protein kinase 13)
- PTPN12 (protein tyrosine phosphatase non-receptor type 12)
- AXL (AXL receptor tyrosine kinase)
- ATF7 (activating transcription factor 7)
- EID2 (EP300 interacting inhibitor of differentiation 2)
- ZYX (zyxin)
- HSF1 (heat shock transcription factor 1)
- NF2 (NF2, moesin-ezrin-radixin like (MERLIN) tumor suppressor)
- EGFR (epidermal growth factor receptor)
- NAB1 (NGFI-A binding protein 1)
- CCNA2 (cyclin A2)
- WNT2 (Wnt family member 2)
- CD200R1 (CD200 receptor 1)
- ELAVL2 (ELAV like RNA binding protein 2)
- EPHA1 (EPH receptor A1)
- PES1 (pescadillo ribosomal biogenesis factor 1)
- CDK9 (cyclin dependent kinase 9)
- ICMT (isoprenylcysteine carboxyl methyltransferase)
- CUX1 (cut like homeobox 1)
- HTRA2 (HtrA serine peptidase 2)
- ITGB1 (integrin subunit beta 1)
- HOXC10 (homeobox C10)
- TIRAP (TIR domain containing adaptor protein)
- CSF2RA (colony stimulating factor 2 receptor subunit alpha)
- CITED2 (Cbp/p300 interacting transactivator with ED-rich tail 2)
- PRKCA (protein kinase C alpha)
- FHIT (fragile histidine triad diadenosine triphosphatase)
- LSM1 (LSM1 homolog, mRNA degradation associated)
- TRPC4AP (transient receptor potential cation channel subfamily C member 4 associated protein)
- BABAM2 (BRISC and BRCA1 A complex member 2)
- IL13RA2 (interleukin 13 receptor subunit alpha 2)
- PML (PML nuclear body scaffold)
- MAP2K4 (mitogen-activated protein kinase kinase 4)
- KLF10 (KLF transcription factor 10)
- TPP2 (tripeptidyl peptidase 2)
- DUSP4 (dual specificity phosphatase 4)
- CD46 (CD46 molecule)
- E2F6 (E2F transcription factor 6)
- DOCK7 (dedicator of cytokinesis 7)
- RNF2 (ring finger protein 2)
- PPP1R15A (protein phosphatase 1 regulatory subunit 15A)
- EPOR (erythropoietin receptor)
- TIMP2 (TIMP metallopeptidase inhibitor 2)
- ZMAT3 (zinc finger matrin-type 3)
- MYBL1 (MYB proto-oncogene like 1)
- AMFR (autocrine motility factor receptor)
- ANXA8L1 (annexin A8 like 1)
- STS (steroid sulfatase)
- CD36 (CD36 molecule (CD36 blood group))
- RANBP1 (RAN binding protein 1)
- RHOB (ras homolog family member B)
- RAC1 (Rac family small GTPase 1)
- SOCS2 (suppressor of cytokine signaling 2)
- TAB1 (TGF-beta activated kinase 1 (MAP3K7) binding protein 1)
- NOTCH2 (notch receptor 2)
- WNT1 (Wnt family member 1)
- POU6F1 (POU class 6 homeobox 1)
- ICAM1 (intercellular adhesion molecule 1)
- RHOBTB2 (Rho related BTB domain containing 2)
- TAL2 (TAL bHLH transcription factor 2)
- HOXA6 (homeobox A6)
- ARPC4 (actin related protein 2/3 complex subunit 4)
- BOD1 (biorientation of chromosomes in cell division 1)
- MKLN1 (muskelin 1)
- PAFAH1B1 (platelet activating factor acetylhydrolase 1b regulatory subunit 1)
- FPR3 (formyl peptide receptor 3)
- SIX6 (SIX homeobox 6)
- DUSP5 (dual specificity phosphatase 5)
- CTNND1 (catenin delta 1)
- DNAJB4 (DnaJ heat shock protein family (Hsp40) member B4)
- IQGAP2 (IQ motif containing GTPase activating protein 2)
- TRAF6 (TNF receptor associated factor 6)
- BCL11B (BCL11 transcription factor B)
- PHOX2B (paired like homeobox 2B)
- MAPK15 (mitogen-activated protein kinase 15)
- PTEN (phosphatase and tensin homolog)
- DUSP3 (dual specificity phosphatase 3)
- RBMS1 (RNA binding motif single stranded interacting protein 1)
- AIM2 (absent in melanoma 2)
- IQGAP1 (IQ motif containing GTPase activating protein 1)
- INO80B (INO80 complex subunit B)
- ARID4B (AT-rich interaction domain 4B)
- MAP2K3 (mitogen-activated protein kinase kinase 3)
- DYNC1H1 (dynein cytoplasmic 1 heavy chain 1)
- YAF2 (YY1 associated factor 2)
- DCAF7 (DDB1 and CUL4 associated factor 7)
- ARHGEF12 (Rho guanine nucleotide exchange factor 12)
- RHOJ (ras homolog family member J)
- TRIM33 (tripartite motif containing 33)
- BCL2L14 (BCL2 like 14)
- PLPP5 (phospholipid phosphatase 5)
- BMPR1A (bone morphogenetic protein receptor type 1A)
- CXCL9 (C-X-C motif chemokine ligand 9)
- TLR5 (toll like receptor 5)
- TM4SF1 (transmembrane 4 L six family member 1)
- IL11RA (interleukin 11 receptor subunit alpha)
- CORO1B (coronin 1B)
- ABR (ABR activator of RhoGEF and GTPase)
- PPM1B (protein phosphatase, Mg2+/Mn2+ dependent 1B)
- FOSB (FosB proto-oncogene, AP-1 transcription factor subunit)
- GML (glycosylphosphatidylinositol anchored molecule like)
- MAPK9 (mitogen-activated protein kinase 9)
- PRF1 (perforin 1)
- DCTN4 (dynactin subunit 4)
- LHX2 (LIM homeobox 2)
- HMGA1 (high mobility group AT-hook 1)
- BCL2L11 (BCL2 like 11)
- ARHGDIA (Rho GDP dissociation inhibitor alpha)
- NDE1 (nudE neurodevelopment protein 1)
- GPAA1 (glycosylphosphatidylinositol anchor attachment 1)
- FOSL2 (FOS like 2, AP-1 transcription factor subunit)
